Organism: Candida dubliniensis CD36
Source: Gene Ontology annotations
Aspect: biological process
Evidence codes: IEA electronic annotation

Genes annotated directly (1):
- GAL102 (Gal102p): acts upstream of or within, IEA

Further genes annotated to more specific terms (3):
- GAL10 (bifunctional UDP-glucose 4-epimerase/aldose 1-epimerase)
- PMM1 (phosphomannomutase)
- GAL7 (UDP-glucose:hexose-1-phosphate uridylyltransferase)

GO term: nucleotide-sugar metabolic process
The cellular chemical reactions and pathways involving nucleotide-sugars, any nucleotide-carbohydrate in which the distal phosphoric residue of a nucleoside 5'-diphosphate is in glycosidic linkage with a monosaccharide or monosaccharide derivative.
Identifier: GO:0009225
Synonyms: nucleotide-sugar metabolism
Parent terms: is a nucleoside phosphate metabolic process; is a carbohydrate derivative metabolic process
Child terms with annotated genes: nucleotide-sugar biosynthetic process (3); GDP-mannose metabolic process (1); UDP-D-galactose metabolic process (2)
